ribosomal large subunit assembly (GO:0000027)
Saccharomyces cerevisiae, YeastEnrichr library GO Biological Process 2018

Set type: genes annotated to a Gene Ontology biological process

Genes (42):
BRX1 DRS1 HPM1 IPI1 IPI3 LSG1 MAK11 MAK21 MRH4 MRPL19 MRPL7 MRT4 REA1 REX4 RIX1 RLP24 RPF1 RPF2 RPL10 RPL11A RPL11B RPL12A RPL12B RPL24A RPL24B
RPL25 RPL3 RPL40A RPL40B RPL5 RPL6A RPL6B RPP0 RRP5 RSA1 RSA3 RSA4 SPB4 SQT1 SSF1 SSF2 YVH1
